fructose-1-phosphatase activity
Xenopus tropicalis, Gene Ontology annotations

Catalysis of the reaction: beta-D-fructose 1-phosphate + H2O = D-fructose + phosphate.

Identifier: GO:0103026
Parent terms: is a phosphatase activity
Aspect: molecular function
Evidence codes: IEA electronic annotation; ISS sequence or structural similarity

Genes annotated directly (1):
- dcph1 (damage control phosphatase 1): enables, ISS; IEA
